abnormal pulmonary vein morphology
Mus musculus, Mouse Genome Informatics, Mammalian Phenotype annotations of single-gene genotypes

any structural anomaly of the veins that return oxygenated blood from the lungs to the left atrium of the heart

Identifier: MP:0002726
Synonyms: abnormal pulmonary veins
Parent terms: is a abnormal vein morphology
Child terms with annotated genes: pulmonary arteriovenous malformation (1); pulmonary vein hypoplasia (2); absent pulmonary vein (3)

Genes whose perturbation gives this phenotype (7):
- Ntf3 (neurotrophin 3): Ntf3<tm1Par>/Ntf3<tm1Par> PMID:8841198
- Sema3d (sema domain, immunoglobulin domain (Ig), short basic domain, secreted, (semaphorin) 3D): Sema3d<tm1.1Joe>/Sema3d<tm1.1Joe> PMID:23685842
- Plxnd1 (plexin D1): Plxnd1<em1Zho>/Plxnd1<em1Zho> PMID:34791216
- Ntrk3 (neurotrophic tyrosine kinase, receptor, type 3): Ntrk3<tm1Par>/Ntrk3<tm1Par> PMID:9405689
- Hmox2 (heme oxygenase 2): Hmox2<tm1Poss>/Hmox2<tm1Poss> PMID:15219859
- Tgfb3 (transforming growth factor, beta 3): Tgfb3<tm1Jhg>/Tgfb3<tm1Jhg> PMID:7493022
- Foxf1 (forkhead box F1): Foxf1<em1Vvk>/Foxf1<+> PMID:31199666

Further genes annotated to more specific terms (6):
Crim1, Fgf10, Fgfr2, Mgp, Pdgfra, Shh
